Organism: Xenopus laevis
Source: Gene Ontology annotations
Aspect: biological process
Evidence codes: IEA electronic annotation

Genes annotated directly: acts upstream of or within, IEA (6):
- fucol-e.2.S (fucolectin-e, gene 2 S homeolog)
- fucolectin-e.S (epidermal fucolectin S homeolog)
- ptx.S (pentraxin S homeolog)
- XB5774338.L (uncharacterized XB5774338 L homeolog)
- XB5899881.L (uncharacterized XB5899881 L homeolog)
- XB5953580.L (uncharacterized XB5953580 L homeolog)

GO term: regulation of cellular defense response
Any process that modulates the frequency, rate or extent of cellular defense response.
Identifier: GO:0010185
Synonyms: regulation of cellular defence response
Parent terms: is a regulation of defense response
Regulates: regulates cellular defense response
